Set: LINC02541
Species: Homo sapiens
Database: Enrichr library lncHUB lncRNA Co-Expression
Set type: genes whose expression correlates most with the named gene across public RNA-seq samples
Resource: https://amp.pharm.mssm.edu/lnchub/

Genes (100):
IRF6, OSTF1, FBXO45, PTHLH, ACTL6A, NFE2L2, P2RY1, JAG1, TRIM29, ALG1L1P, NAA50, DENND2C, KRT5, RAP2B, FANCE, SEMA4B, ABCA13, PERP, ADAM17, KPNA4, PGM2, ANXA8L1, GJB5, DSG3, S1PR5,
ULBP2, MARK1, SACK1B, SLC38A2, EIF4G1, PKP1, RAET1L, SNAPC1, NECTIN4, TRIM16, TBCCD1, TRIM16L, MAPK6, DSC3, EIF2B5, GNA15, GJB6, MICALL1, BMAL2, GJB7, TP63, PSMD2, USP31, TMEM40, LAD1,
ADH7, METAP1, FZD6, MCF2L2, PEDS1, GPR87, FRRS1, WDR53, RNF168, SERPINB5, PDCD10, LSG1, KRT17, HCAR2, F11R, CAPNS2, PRRG4, NECTIN1, ARTN, CD9, PLD1, FBXO27, DGKA, CLDN1, SLC2A1,
ADAD2, CERS3, ANXA8, FAT2, FYTTD1, WNT7B, TMTC3, KRT6A, PARL, LYLDT1, SENP5, ADGRF4, SDC1, ACKR3, BICD2, ATP1B3, CLCA2, PCYT1A, GPC1, COL7A1, ZNF750, PARD6G, HAS3, ABCC5, RNF7
